# female germline ring canal inner rim

Organism: Drosophila melanogaster
Source: Gene Ontology annotations
Aspect: cellular component
Evidence codes: IDA direct assay; TAS traceable author statement

A proteinaceous actin-rich layer of the insect ovarian ring canal that forms subcortically to the outer rim. The electron dense inner rim accumulates after the final mitotic division of each germline syncytia, and contains actin, a phosphotyrosine protein, and a number of cytoskeletal proteins.

Genes annotated directly (5):
- cher (cheerio): located in, IDA PMID:10556087
- hts (hu li tai shao): located in, TAS PMID:10556087; TAS PMID:9093858
- kel (kelch): located in, TAS PMID:10556087; TAS PMID:9093858
- Lpin (Lipin): located in, IDA PMID:20977671
- sqh (spaghetti squash): located in, IDA PMID:19005218

Identifier: GO:0035183
Parent terms: is a cellular anatomical structure; part of extracellular region; part of female germline ring canal
